PMC10277480-Table 7.XLSX-MAF Chi2test Of 49SNP-Overlapped Or Nearset Mapped Gene MAF
Homo sapiens, Enrichr library Rummagene transcription factors

Study: PMC10277480
Set type: gene sets mined from supplementary tables of open-access papers
Resource: https://rummagene.com/

Genes (24):
- AGPAT1 (1-acylglycerol-3-phosphate O-acyltransferase 1)
- AP2A2 (adaptor related protein complex 2 subunit alpha 2)
- BDNF (brain derived neurotrophic factor)
- CFH (complement factor H)
- CLU (clusterin)
- COMT (catechol-O-methyltransferase)
- CST3 (cystatin C)
- CST9 (cystatin 9)
- CST9L (cystatin 9 like)
- CST9LP1 (cystatin 9-like pseudogene 1)
- CX3CR1 (C-X3-C motif chemokine receptor 1)
- DNM3 (dynamin 3)
- HFE (homeostatic iron regulator)
- IDE (insulin degrading enzyme)
- LIPA (lipase A, lysosomal acid type)
- LTA (lymphotoxin alpha)
- MADD (MAP kinase activating death domain)
- NFKBIL1 (NFKB inhibitor like 1)
- PBX2 (PBX homeobox 2)
- PLCG1 (phospholipase C gamma 1)
- PPARG (peroxisome proliferator activated receptor gamma)
- PPT2 (palmitoyl-protein thioesterase 2)
- RHOA (ras homolog family member A)
- UMOD (uromodulin)
